positive regulation of vascular associated smooth muscle contraction (GO:1904695)
Homo sapiens, miEAA, GO Annotations mature

microRNAs (1):
hsa-miR-21-5p
